# Abnormal social behavior

Organism: Homo sapiens
Source: Human Phenotype Ontology gene annotations

An abnormality of actions or reactions of a person exhibited during social interactions with other individuals.

Genes with this phenotype in their diseases (44):
- NCF1 (neutrophil cytosolic factor 1): Williams syndrome (ORPHA:904, very frequent)
- STX1A (syntaxin 1A): Williams syndrome (ORPHA:904, very frequent)
- PCDH19 (protocadherin 19): PCDH19 clustering epilepsy (ORPHA:714652, frequent)
- CAMTA1 (calmodulin binding transcription activator 1): Non-progressive cerebellar ataxia with intellectual disability (ORPHA:314647, frequent)
- BAZ1B (bromodomain adjacent to zinc finger domain 1B): Williams syndrome (ORPHA:904, very frequent)
- GTF2IRD2 (GTF2I repeat domain containing 2): Williams syndrome (ORPHA:904, very frequent)
- GABRG2 (gamma-aminobutyric acid type A receptor subunit gamma2): Childhood absence epilepsy (ORPHA:64280, occasional)
- MED12 (mediator complex subunit 12): FG syndrome type 1 (ORPHA:93932, occasional)
- SNRPN (small nuclear ribonucleoprotein polypeptide N): Prader-Willi syndrome due to translocation (ORPHA:177907, occasional)
- BAIAP2 (BAR/IMD domain containing adaptor protein 2): developmental and epileptic encephalopathy 120 (OMIM:621468, 1/4)
- GABRA1 (gamma-aminobutyric acid type A receptor subunit alpha1): Childhood absence epilepsy (ORPHA:64280, occasional)
- ELN (elastin): Williams syndrome (ORPHA:904, very frequent)
- PSAP (prosaposin): Metachromatic leukodystrophy, adult form (ORPHA:309271, frequent); Metachromatic leukodystrophy, juvenile form (ORPHA:309263, frequent); Metachromatic leukodystrophy, late infantile form (ORPHA:309256, occasional)
- SORL1 (sortilin related receptor 1): Early-onset autosomal dominant Alzheimer disease (ORPHA:1020, very frequent)
- GTF2IRD1 (GTF2I repeat domain containing 1): Williams syndrome (ORPHA:904, very frequent)
- RFC2 (replication factor C subunit 2): Williams syndrome (ORPHA:904, very frequent)
- POU4F1 (POU class 4 homeobox 1): Non-progressive cerebellar ataxia with intellectual disability (ORPHA:314647, frequent)
- ARSA (arylsulfatase A): Metachromatic leukodystrophy, adult form (ORPHA:309271, frequent); Metachromatic leukodystrophy, juvenile form (ORPHA:309263, frequent); Metachromatic leukodystrophy, late infantile form (ORPHA:309256, occasional)
- TREM2 (triggering receptor expressed on myeloid cells 2): Early-onset autosomal dominant Alzheimer disease (ORPHA:1020, very frequent)
- EIF4H (eukaryotic translation initiation factor 4H): Williams syndrome (ORPHA:904, very frequent)
- GABRB3 (gamma-aminobutyric acid type A receptor subunit beta3): Childhood absence epilepsy (ORPHA:64280, occasional)
- TOMM40 (translocase of outer mitochondrial membrane 40): Early-onset autosomal dominant Alzheimer disease (ORPHA:1020, very frequent)
- APP (amyloid beta precursor protein): Early-onset autosomal dominant Alzheimer disease (ORPHA:1020, very frequent)
- GTF2I (general transcription factor IIi): Williams syndrome (ORPHA:904, very frequent)
- CLIP2 (CAP-Gly domain containing linker protein 2): Williams syndrome (ORPHA:904, very frequent)
- IFNG (interferon gamma): Tuberous sclerosis complex (ORPHA:805, frequent)
- PSEN2 (presenilin 2): Early-onset autosomal dominant Alzheimer disease (ORPHA:1020, very frequent)
- LIMK1 (LIM domain kinase 1): Williams syndrome (ORPHA:904, very frequent)
- JRK (Jrk helix-turn-helix protein): Childhood absence epilepsy (ORPHA:64280, occasional)
- TMEM270 (transmembrane protein 270): Williams syndrome (ORPHA:904, very frequent)
- CACHD1 (cache domain containing 1): Davis-Wells syndrome (OMIM:621566, 1/1)
- DPYD (dihydropyrimidine dehydrogenase): Dihydropyrimidine dehydrogenase deficiency (ORPHA:1675, occasional)
- TSC1 (TSC complex subunit 1): Tuberous sclerosis complex (ORPHA:805, frequent)
- EBP (EBP cholestenol delta-isomerase): MEND syndrome (ORPHA:401973, frequent)
- TBL2 (transducin beta like 2): Williams syndrome (ORPHA:904, very frequent)
- TSC2 (TSC complex subunit 2): Tuberous sclerosis complex (ORPHA:805, frequent)
- PIK3CA (phosphatidylinositol-4,5-bisphosphate 3-kinase catalytic subunit alpha): Congenital infiltrating lipomatosis of the face (ORPHA:583097, occasional)
- DNAJC30 (DnaJ heat shock protein family (Hsp40) member C30): Williams syndrome (ORPHA:904, very frequent)
- PSEN1 (presenilin 1): Early-onset autosomal dominant Alzheimer disease (ORPHA:1020, very frequent)
- CACNA1H (calcium voltage-gated channel subunit alpha1 H): Childhood absence epilepsy (ORPHA:64280, occasional)
- METTL27 (methyltransferase like 27): Williams syndrome (ORPHA:904, very frequent)
- VPS37D (VPS37D subunit of ESCRT-I): Williams syndrome (ORPHA:904, very frequent)
- FKBP6 (FKBP prolyl isomerase family member 6 (inactive)): Williams syndrome (ORPHA:904, very frequent)
- BUD23 (BUD23 rRNA methyltransferase and ribosome maturation factor): Williams syndrome (ORPHA:904, very frequent)

Further genes annotated to more specific terms (150):
- ATP10A (ATPase phospholipid transporting 10A (putative))
- PRPH2 (peripherin 2)
- LNPK (lunapark, ER junction formation factor)
- GTF2H5 (general transcription factor IIH subunit 5)
- UNC13A (unc-13 homolog A)
- PLA2G6 (phospholipase A2 group VI)
- TMEM106B (transmembrane protein 106B)
- AP2M1 (adaptor related protein complex 2 subunit mu 1)
- NLGN1 (neuroligin 1)
- ADSL (adenylosuccinate lyase)
- POLA1 (DNA polymerase alpha 1, catalytic subunit)
- SPTBN1 (spectrin beta, non-erythrocytic 1)
- GTF2E2 (general transcription factor IIE subunit 2)
- ATRX (ATRX chromatin remodeler)
- ALG11 (ALG11 alpha-1,2-mannosyltransferase)
- OPHN1 (oligophrenin 1)
- SMC1A (structural maintenance of chromosomes 1A)
- POGZ (pogo transposable element derived with ZNF domain)
- FRYL (FRY like transcription coactivator)
- LRAT (lecithin retinol acyltransferase)
- PIGS (phosphatidylinositol glycan anchor biosynthesis class S)
- FOXP2 (forkhead box P2)
- YWHAZ (tyrosine 3-monooxygenase/tryptophan 5-monooxygenase activation protein zeta)
- SMARCA2 (SWI/SNF related BAF chromatin remodeling complex subunit ATPase 2)
- SHANK3 (SH3 and multiple ankyrin repeat domains 3)
- NLGN4X (neuroligin 4 X-linked)
- SQSTM1 (sequestosome 1)
- PINK1 (PTEN induced kinase 1)
- NEXMIF (neurite extension and migration factor)
- SLC6A8 (solute carrier family 6 member 8)
- KICS2 (KICSTOR subunit 2)
- NLGN3 (neuroligin 3)
- CTNNA2 (catenin alpha 2)
- AARS1 (alanyl-tRNA synthetase 1)
- NTNG2 (netrin G2)
- ATP7B (ATPase copper transporting beta)
- CSF1R (colony stimulating factor 1 receptor)
- SYNJ1 (synaptojanin 1)
- VCP (valosin containing protein)
- SRRM2 (serine/arginine repetitive matrix 2)
- ALMS1 (ALMS1 centrosome and basal body associated protein)
- SNX14 (sorting nexin 14)
- OTX2 (orthodenticle homeobox 2)
- GRIK2 (glutamate ionotropic receptor kainate type subunit 2)
- TTC19 (tetratricopeptide repeat domain 19)
- MED13L (mediator complex subunit 13L)
- ZMYND11 (zinc finger MYND-type containing 11)
- DBR1 (debranching RNA lariats 1)
- WARS2 (tryptophanyl tRNA synthetase 2, mitochondrial)
- TBR1 (T-box brain transcription factor 1)
- CHMP2B (charged multivesicular body protein 2B)
- PGAP1 (post-GPI attachment to proteins inositol deacylase 1)
- INPP4A (inositol polyphosphate-4-phosphatase type I A)
- WLS (Wnt ligand secretion mediator)
- TARS1 (threonyl-tRNA synthetase 1)
- NOVA2 (NOVA alternative splicing regulator 2)
- VPS13A (vacuolar protein sorting 13 homolog A)
- DYRK1A (dual specificity tyrosine phosphorylation regulated kinase 1A)
- KCNJ13 (potassium inwardly rectifying channel subfamily J member 13)
- FOXG1 (forkhead box G1)
- SLC6A17 (solute carrier family 6 member 17)
- SYNGAP1 (synaptic Ras GTPase activating protein 1)
- SH2B1 (SH2B adaptor protein 1)
- EIF4A2 (eukaryotic translation initiation factor 4A2)
- LRRK2 (leucine rich repeat kinase 2)
- CDC40 (cell division cycle 40)
- PRKN (parkin RBR E3 ubiquitin protein ligase)
- UBE3A (ubiquitin protein ligase E3A)
- NF1 (neurofibromin 1)
- SLC6A1 (solute carrier family 6 member 1)
- CHD8 (chromodomain helicase DNA binding protein 8)
- CHD2 (chromodomain helicase DNA binding protein 2)
- PUS3 (pseudouridine synthase 3)
- GRN (granulin precursor)
- RNU2-2 (RNA, U2 small nuclear 2)
- AMPD2 (adenosine monophosphate deaminase 2)
- HTRA2 (HtrA serine peptidase 2)
- MECP2 (methyl-CpG binding protein 2)
- HERC1 (HECT and RLD domain containing E3 ubiquitin protein ligase family member 1)
- APC2 (APC regulator of Wnt signaling pathway 2)
- CDKL5 (cyclin dependent kinase like 5)
- UBR5 (ubiquitin protein ligase E3 component n-recognin 5)
- MAN2C1 (mannosidase alpha class 2C member 1)
- SCN1A (sodium voltage-gated channel alpha subunit 1)
- SPATA7 (spermatogenesis associated 7)
- TUBB3 (tubulin beta 3 class III)
- RTL1 (retrotransposon Gag like 1)
- ABCC8 (ATP binding cassette subfamily C member 8)
- CACNA1G (calcium voltage-gated channel subunit alpha1 G)
- MBD5 (methyl-CpG binding domain protein 5)
- DNAJC6 (DnaJ heat shock protein family (Hsp40) member C6)
- PTRHD1 (peptidyl-tRNA hydrolase domain containing 1)
- CHMP1A (charged multivesicular body protein 1A)
- TYROBP (transmembrane immune signaling adaptor TYROBP)
- MEG3 (maternally expressed 3)
- CABP4 (calcium binding protein 4)
- SLC2A1 (solute carrier family 2 member 1)
- TRANK1 (tetratricopeptide repeat and ankyrin repeat containing 1)
- PDE2A (phosphodiesterase 2A)
- PRKAR1B (protein kinase cAMP-dependent type I regulatory subunit beta)
- CCNK (cyclin K)
- DLK1 (delta like non-canonical Notch ligand 1)
- NAV3 (neuron navigator 3)
- UCHL1 (ubiquitin C-terminal hydrolase L1)
- PIDD1 (p53-induced death domain protein 1)
- NTNG1 (netrin G1)
- IQSEC2 (IQ motif and Sec7 domain ArfGEF 2)
- PODXL (podocalyxin like)
- SNCA (synuclein alpha)
- CREBBP (CREB binding lysine acetyltransferase)
- PPIL1 (peptidylprolyl isomerase like 1)
- CLTC (clathrin heavy chain)
- VPS13C (vacuolar protein sorting 13 homolog C)
- SLC9A6 (solute carrier family 9 member A6)
- GLI3 (GLI family zinc finger 3)
- GM2A (ganglioside GM2 activator)
- ITPR1 (inositol 1,4,5-trisphosphate receptor type 1)
- CHAMP1 (chromosome alignment maintaining phosphoprotein 1)
- LINGO1 (leucine rich repeat and Ig domain containing 1)
- MAPT (microtubule associated protein tau)
- MPLKIP (M-phase specific PLK1 interacting protein)
- TET3 (tet methylcytosine dioxygenase 3)
- GRIN1 (glutamate ionotropic receptor NMDA type subunit 1)
- CIT (citron rho-interacting serine/threonine kinase)
- OCA2 (OCA2 melanosomal transmembrane protein)
- TMTC3 (transmembrane O-mannosyltransferase targeting cadherins 3)
- CNTNAP2 (contactin associated protein 2)
- TDO2 (tryptophan 2,3-dioxygenase)
- ERCC3 (ERCC excision repair 3, TFIIH core complex helicase subunit)
- ADNP (activity dependent neuroprotector homeobox)
- CARS1 (cysteinyl-tRNA synthetase 1)
- EP300 (EP300 lysine acetyltransferase)
- COG6 (component of oligomeric golgi complex 6)
- DCTN1 (dynactin subunit 1)
- TELO2 (telomere maintenance 2)
- DDX59 (DEAD-box helicase 59)
- WDR4 (WDR4 tRNA N7-guanosine methyltransferase non-catalytic subunit)
- KDM6B (lysine demethylase 6B)
- PIGH (phosphatidylinositol glycan anchor biosynthesis class H)
- HSD17B10 (hydroxysteroid 17-beta dehydrogenase 10)
- GATAD2B (GATA zinc finger domain containing 2B)
- RNF113A (ring finger protein 113A)
- ERCC2 (ERCC excision repair 2, TFIIH core complex helicase subunit)
- RPE65 (retinoid isomerohydrolase RPE65)
- NOTCH3 (notch receptor 3)
- TBC1D2B (TBC1 domain family member 2B)
- PARK7 (Parkinsonism associated deglycase)
- LCA5 (lebercilin LCA5)
- GABBR2 (gamma-aminobutyric acid type B receptor subunit 2)
- TTI1 (TELO2 interacting protein 1)

Identifier: HP:0012433
Synonyms: Abnormal social interactions
Parent terms: is a Atypical behavior
Child terms with annotated genes: Abnormal social development (167); Abnormal change in social behavior (6)
